microRNA set: Erlin2
Species: Mus musculus
Database: miEAA, NPInter mature

microRNAs (9):
- mmu-miR-211-5p
- mmu-miR-145a-3p
- mmu-miR-1970
- mmu-miR-881-3p
- mmu-miR-295-3p
- mmu-miR-1938
- mmu-miR-204-5p
- mmu-miR-188-3p
- mmu-miR-1933-3p
